# Chlamydia Trachomatis Infection

Organism: Homo sapiens
Source: Harmonizome dataset DisGeNET Gene-Disease Associations
Set type: disease
Association: gene-disease associations curated from genetic association studies
Measurement: genetic association by data aggregation from genome-wide association and other genetic association studies

Genes (33):
- ABI1 (abl interactor 1)
- ATN1 (atrophin 1)
- CD14 (CD14 molecule)
- CD28 (CD28 molecule)
- CGAS (cyclic GMP-AMP synthase)
- CSF2 (colony stimulating factor 2)
- CXCL13 (C-X-C motif chemokine ligand 13)
- CXCL8 (C-X-C motif chemokine ligand 8)
- CYP1A1 (cytochrome P450 family 1 subfamily A member 1)
- EPHA3 (EPH receptor A3)
- FBXW7 (F-box and WD repeat domain containing 7)
- FURIN (furin, paired basic amino acid cleaving enzyme)
- IFNB1 (interferon beta 1)
- IFNG (interferon gamma)
- IL10 (interleukin 10)
- IL6 (interleukin 6)
- KLRC2 (killer cell lectin like receptor C2)
- MBL2 (mannose binding lectin 2)
- MICA (MHC class I polypeptide-related sequence A)
- MMP9 (matrix metallopeptidase 9)
- MYC (MYC proto-oncogene, bHLH transcription factor)
- NLRP3 (NLR family pyrin domain containing 3)
- NOD1 (nucleotide binding oligomerization domain containing 1)
- PDGFRB (platelet derived growth factor receptor beta)
- SOD2 (superoxide dismutase 2)
- STING1 (stimulator of interferon response cGAMP interactor 1)
- SULT2A1 (sulfotransferase family 2A member 1)
- TLR2 (toll like receptor 2)
- TLR4 (toll like receptor 4)
- TLR9 (toll like receptor 9)
- TNF (tumor necrosis factor)
- WASF2 (WASP family member 2)
- ZAP70 (zeta chain of T cell receptor associated protein kinase 70)

Link: https://www.disgenet.org/browser/0/1/0/C0518948
